Organism: Macaca mulatta
Source: Gene Ontology annotations
Aspect: biological process
Evidence codes: IEA electronic annotation

Genes annotated directly: involved in, IEA (4):
- WNT2 (Wnt family member 2)
- WNT7B (Wnt family member 7B)
- WNT3 (Wnt family member 3)
- WNT4 (Wnt family member 4)

Further genes annotated to more specific terms (10):
- A0A1D5QGH4
- CSMD1 (CUB and Sushi multiple domains 1)
- EPHA2 (EPH receptor A2)
- ERBB4 (erb-b2 receptor tyrosine kinase 4)
- FOXB1 (forkhead box B1)
- ID2 (inhibitor of DNA binding 2)
- IRF6 (interferon regulatory factor 6)
- LATS1 (large tumor suppressor kinase 1)
- PERP (p53 apoptosis effector related to PMP22)
- ZNF703 (zinc finger protein 703)

GO term: mammary gland epithelium development
The process whose specific outcome is the progression of the mammary gland epithelium over time, from its formation to the mature structure. The mammary gland is a large compound sebaceous gland that in female mammals is modified to secrete milk.
Identifier: GO:0061180
Synonyms: breast epithelium development
Parent terms: is a epithelium development; part of mammary gland development
Child terms with annotated genes: mammary gland epithelial cell proliferation (2); mammary gland duct morphogenesis (4); mammary gland epithelial cell differentiation (6)
